cell adhesion
Saccharomyces cerevisiae S288C, Gene Ontology annotations

The attachment of a cell, either to another cell or to an underlying substrate such as the extracellular matrix, via cell adhesion molecules.

Identifier: GO:0007155
Parent terms: is a cellular process
Child terms with annotated genes: cell-substrate adhesion (6); cell-cell adhesion (11)
Aspect: biological process
Evidence codes: IDA direct assay; IEA electronic annotation; IMP mutant phenotype

Genes annotated directly (3):
- GAL83 (Gal83p): involved in, IMP PMID:12556493
- HSP12 (lipid-binding protein HSP12): involved in, IDA PMID:11816034
- SAG1 (Sag1p): involved in, IEA

Further genes annotated to more specific terms (13):
FLO10, NRG2, AGA2, AGA1, SDS3, FLO5, CCW12, NRG1, FLO9, FLO11, YHR213W, FLO1, SFG1
